resistance to chemicals: decreased (neomycin)
Saccharomyces cerevisiae S288C, Saccharomyces Genome Database phenotype annotations

Parent terms: is a resistance to chemicals: decreased

Genes whose perturbation gives this phenotype (193):
- CPA1: null, systematic mutation set PMID:20691087
- BUD22: null, classical genetics PMID:20498295
- ATP4: null, systematic mutation set PMID:20691087
- NPP2: null, systematic mutation set PMID:20691087
- ERD1: null, systematic mutation set PMID:20691087
- VPS9: null, systematic mutation set PMID:20691087
- APL1: null, systematic mutation set PMID:20691087
- PRB1: null, systematic mutation set PMID:20691087
- RPS9B: null, systematic mutation set PMID:20691087
- FIG2: null, systematic mutation set PMID:20691087
- SLH1: null, systematic mutation set PMID:20691087
- NTC20: null, systematic mutation set PMID:20691087
- YLR108C: null, systematic mutation set PMID:20691087
- CUS2: null, systematic mutation set PMID:20691087
- EST3: null, systematic mutation set PMID:20691087
- PCT1: null, systematic mutation set PMID:20691087
- ALT1: null, systematic mutation set PMID:20691087
- DAL3: null, systematic mutation set PMID:20691087
- ZAP1: null, systematic mutation set PMID:20691087
- CAD1: null, systematic mutation set PMID:20691087
- PMU1: null, systematic mutation set PMID:20691087
- SRV2: null, systematic mutation set PMID:20691087
- AGP3: null, systematic mutation set PMID:20691087
- YER188W: null, systematic mutation set PMID:20691087
- ROX3: null, systematic mutation set PMID:20691087
- YHK8: null, systematic mutation set PMID:20691087
- PCL7: null, systematic mutation set PMID:20691087
- UPS3: null, systematic mutation set PMID:20691087
- YGL260W: null, systematic mutation set PMID:20691087
- SNU66: null, systematic mutation set PMID:20691087
- ARO10: null, systematic mutation set PMID:20691087
- EMC10: null, classical genetics PMID:20691087; null, systematic mutation set PMID:20691087
- YET3: null, systematic mutation set PMID:20691087
- MEI4: null, systematic mutation set PMID:20691087
- MUB1 (MYND-type zinc finger protein MUB1): null, systematic mutation set PMID:20691087
- ATP23: null, systematic mutation set PMID:20691087
- RTS1: null, systematic mutation set PMID:20691087
- SUR1 (mannosylinositol phosphorylceramide synthase catalytic subunit SUR1): null, systematic mutation set PMID:20691087
- GET2: null, systematic mutation set PMID:20691087
- BUD26: null, systematic mutation set PMID:20691087
- TFS1: null, systematic mutation set PMID:20691087
- VMA11 (H(+)-transporting V0 sector ATPase subunit c'): null, systematic mutation set PMID:20691087
- ECM3: null, systematic mutation set PMID:20691087
- DIG1: null, systematic mutation set PMID:20691087
- SIP3: null, systematic mutation set PMID:20691087
- YIL092W: null, systematic mutation set PMID:20691087
- RAD4: null, systematic mutation set PMID:20691087
- USA1: null, systematic mutation set PMID:20691087
- YJR056C: null, systematic mutation set PMID:20691087
- VPS30: null, systematic mutation set PMID:20691087
- JIP3 (Jip3p): null, systematic mutation set PMID:20691087
- ACO2 (aconitate hydratase ACO2): null, systematic mutation set PMID:20691087
- HIR2: null, systematic mutation set PMID:20691087
- APN2: null, systematic mutation set PMID:20691087
- SSF1: null, systematic mutation set PMID:20691087
- SSN3: null, systematic mutation set PMID:20691087
- HUB1: null, systematic mutation set PMID:20691087
- SEC27: conditional, classical genetics PMID:22761830
- COX8: null, systematic mutation set PMID:20691087
- RTA1: null, systematic mutation set PMID:20691087
- TSR2: null, systematic mutation set PMID:20691087
- PMS1 (ATP-binding mismatch repair protein): null, systematic mutation set PMID:20691087
- YKL030W: null, systematic mutation set PMID:20691087
- BCH2: null, systematic mutation set PMID:20691087
- RPL43A: null, systematic mutation set PMID:20691087
- YLL044W: null, systematic mutation set PMID:20691087
- CHA4: null, systematic mutation set PMID:20691087
- EPS1: null, systematic mutation set PMID:20691087
- SSP2: null, systematic mutation set PMID:20691087
- SSZ1 (ribosome-associated complex protein SSZ1): null, systematic mutation set PMID:20691087
- APE4: null, systematic mutation set PMID:20691087
- NTO1: null, systematic mutation set PMID:20691087
- STT3: unspecified, classical genetics PMID:1538690
- SET5: null, systematic mutation set PMID:20691087
- CYM1: null, systematic mutation set PMID:20691087
- SSF2: null, systematic mutation set PMID:20691087
- MPA43: null, systematic mutation set PMID:20691087
- GLG1: null, systematic mutation set PMID:20691087
- ATP11: null, systematic mutation set PMID:20691087
- YJR038C: null, systematic mutation set PMID:20691087
- YCK3: null, systematic mutation set PMID:20691087
- MRPL7: null, systematic mutation set PMID:20691087
- YDR157W: null, systematic mutation set PMID:20691087
- YHR139C-A (uncharacterized protein): null, systematic mutation set PMID:20691087
- LSM1: null, systematic mutation set PMID:20691087
- YGL214W: null, systematic mutation set PMID:20691087
- YHR130C: null, systematic mutation set PMID:20691087
- TOK1: null, systematic mutation set PMID:20691087
- BRE5: null, systematic mutation set PMID:20691087
- SMA2: null, systematic mutation set PMID:20691087
- ARL3: null, systematic mutation set PMID:20691087
- NDI1: null, systematic mutation set PMID:20691087
- UBC4: null, systematic mutation set PMID:20691087
- IRC2: null, systematic mutation set PMID:20691087
- RPL27A: null, systematic mutation set PMID:20691087
- RPS10A (40S ribosomal protein eS10 RPS10A): null, systematic mutation set PMID:20691087
- RMD6: null, systematic mutation set PMID:20691087
- FRE6: null, systematic mutation set PMID:20691087
- FYV5: null, systematic mutation set PMID:20691087
- GUP2: null, systematic mutation set PMID:20691087
- RPS24A: null, systematic mutation set PMID:20691087
- SNF2: null, systematic mutation set PMID:20691087
- YIM1: null, systematic mutation set PMID:20691087
- RPS19A: null, systematic mutation set PMID:20691087
- RPL19A: reduction of function, classical genetics PMID:27038511
- NUP100: null, systematic mutation set PMID:20691087
- CTT1: null, systematic mutation set PMID:20691087
- RPS18A: null, systematic mutation set PMID:20691087
- DFG5: null, systematic mutation set PMID:20691087
- ESBP6: null, systematic mutation set PMID:20691087
- HDA2: null, systematic mutation set PMID:20691087
- YKL097C: null, systematic mutation set PMID:20691087
- FHN1: null, systematic mutation set PMID:20691087
- ZIP1: null, systematic mutation set PMID:20691087
- FAT3: null, systematic mutation set PMID:20691087
- NCW2: null, systematic mutation set PMID:20691087
- LOA1: null, systematic mutation set PMID:20691087
- YLR122C: null, systematic mutation set PMID:20691087
- YEL010W: null, systematic mutation set PMID:20691087
- AVT7 (Avt7p): null, systematic mutation set PMID:20691087
- YKL202W: null, systematic mutation set PMID:20691087
- TAG1: null, systematic mutation set PMID:20691087
- FCY22: null, systematic mutation set PMID:20691087
- MCM22: null, systematic mutation set PMID:20691087
- VPS3: null, systematic mutation set PMID:20691087
- SWC7: null, systematic mutation set PMID:20691087
- YHI9: null, systematic mutation set PMID:20691087
- FAA4: null, systematic mutation set PMID:20691087
- FUN19: null, systematic mutation set PMID:20691087
- VPS62: null, systematic mutation set PMID:20691087
- SRX1: null, systematic mutation set PMID:20691087
- PEP8: null, systematic mutation set PMID:20691087
- VPS28: null, systematic mutation set PMID:20691087
- YML094C-A: null, systematic mutation set PMID:20691087
- RSN1: null, systematic mutation set PMID:20691087
- CIM1: null, systematic mutation set PMID:20691087
- MAP2: null, systematic mutation set PMID:20691087
- BUD23: null, systematic mutation set PMID:20691087
- CRZ1 (DNA-binding transcription factor CRZ1): null, systematic mutation set PMID:20691087
- COS111: null, systematic mutation set PMID:20691087
- MRP49: null, systematic mutation set PMID:20691087
- EXG1: null, systematic mutation set PMID:20691087
- ECM31: null, systematic mutation set PMID:20691087
- CKB2: null, systematic mutation set PMID:20691087
- GDA1: null, systematic mutation set PMID:20691087
- PRO2: null, systematic mutation set PMID:20691087
- LOG1: null, systematic mutation set PMID:20691087
- FZF1: null, systematic mutation set PMID:20691087
- RRT16: null, systematic mutation set PMID:20691087
- ABP140: null, systematic mutation set PMID:20691087
- LYS20: null, systematic mutation set PMID:20691087
- YCH1: null, systematic mutation set PMID:20691087
- YJR149W: null, systematic mutation set PMID:20691087
- BCS1: null, systematic mutation set PMID:20691087
- EST2: null, systematic mutation set PMID:20691087
- MIP6: null, systematic mutation set PMID:20691087
- URA1: null, systematic mutation set PMID:20691087
- YER067C-A: null, systematic mutation set PMID:20691087
- RNR4: null, systematic mutation set PMID:20691087
- MLC2: null, systematic mutation set PMID:20691087
- LCB3: null, systematic mutation set PMID:20691087
- SOH1: null, systematic mutation set PMID:20691087
- RTC1: null, systematic mutation set PMID:20691087
- YPL205C: null, systematic mutation set PMID:20691087
- FRT1: null, systematic mutation set PMID:20691087
- YOR302W: null, systematic mutation set PMID:20691087
- TCB2: null, systematic mutation set PMID:20691087
- GCV2: null, systematic mutation set PMID:20691087
- RAD2: null, systematic mutation set PMID:20691087
- OPT1: null, systematic mutation set PMID:20691087
- ADP1: null, systematic mutation set PMID:20691087
- GET1: null, systematic mutation set PMID:20691087
- GAL83: null, systematic mutation set PMID:20691087
- TYW1: null, systematic mutation set PMID:20691087
- STE24: null, systematic mutation set PMID:20691087
- YER187W: null, systematic mutation set PMID:20691087
- GEP7 (Gep7p): null, systematic mutation set PMID:20691087
- TEF4: null, systematic mutation set PMID:20691087
- MMP1 (S-methylmethionine permease MMP1): null, systematic mutation set PMID:20691087
- COP1: conditional, classical genetics, permissive temperature (28°C) PMID:22761830
- SIP5: null, systematic mutation set PMID:20691087
- UBC5: null, systematic mutation set PMID:20691087
- FYV10 (glucose-induced degradation complex subunit FYV10): null, systematic mutation set PMID:20691087
- YOL150C: null, systematic mutation set PMID:20691087
- LDB18: null, systematic mutation set PMID:20691087
- NEO1: conditional, classical genetics PMID:20477991; reduction of function, classical genetics PMID:40646185
- LTV1: null, classical genetics PMID:15611164
- CAF4: null, systematic mutation set PMID:20691087
- YAR1: null, classical genetics PMID:15611164
- NHP6B (high-mobility group nucleosome-binding protein): null, systematic mutation set PMID:20691087
- LDB16: null, systematic mutation set PMID:20691087
- MIG2: null, systematic mutation set PMID:20691087
- YOL036W: null, systematic mutation set PMID:20691087
